SIX5_K562_hg19_2
Homo sapiens, Harmonizome dataset ENCODE Transcription Factor Binding Site Profiles

Set type: transcription factor binding site profile
Association: gene-transcription factor binding site profile associations by binding of transcription factor near transcription start site of gene in cell line
Measurement: transcription factor DNA-binding by ChIP-seq

Genes (2519):
AAGAB, AAK1, AAMP, AAR2, ABCB8, ABCC5, ABCF2, ABCF3, ABI1, ABL1, ABLIM2, ABRAXAS2, ACAD8, ACADVL, ACBD5, ACLY, ACOX3, ACP2, ACP6, ACSF3, ACTMAP, ACTR1A, ADARB1, ADAT1, ADAT2,
ADAT3, ADCK1, ADO, ADPRS, ADSS2, AFG1L, AGAP1, AGO3, AHCTF1, AHCYL1, AHCYL2, AHDC1, AHSA1, AIDA, AIRIM, AKAP8, AKIRIN1, AKIRIN2, AKT1S1, ALDH16A1, ALDH4A1, ALG10, ALG10B, ALG14, ALG3,
ALG8, ALKBH4, ALKBH8, ALOXE3, AMMECR1L, AMN1, ANAPC2, ANAPC5, ANGEL2, ANKMY2, ANKRD13A, ANKRD13B, ANKRD18B, ANKRD20A2P, ANKRD20A3P, ANKRD20A4P, ANKRD36B, ANKRD40, ANP32E, ANTKMT, AP1G1, AP2A1, AP2B1, AP2M1, AP2S1,
AP3S2, AP5S1, APBA3, APH1A, APLF, APPL2, AQR, ARAF, ARFIP2, ARFRP1, ARHGAP1, ARHGAP11B, ARHGAP19, ARHGAP19-SLIT1, ARHGAP44, ARID4B, ARID5A, ARL6, ARL8B, ARMC5, ARMH3, ARPC4, ARPC4-TTLL3, ARPP19, ARSK,
ARV1, ASAH1, ASB13, ASTE1, ASXL1, ASXL2, ATE1, ATF6B, ATG101, ATG4A, ATG4B, ATG4C, ATL3, ATP13A2, ATP5F1A, ATP5F1D, ATP5MC1, ATP5ME, ATP5MF, ATP5MF-PTCD1, ATP5PD, ATP5PF, ATP5PO, ATP6V0B, ATP6V0C,
ATP6V1F, ATP6V1G2, ATPAF2, ATPSCKMT, ATXN7L2, AUP1, AURKA, AURKAIP1, AZI2, B3GALNT2, B3GALT6, B4GALT7, B9D2, BABAM1, BAD, BANF1, BANP, BAP1, BAX, BBIP1, BBLN, BBS1, BBS9, BCCIP, BCKDK,
BCL2L12, BCL6, BCRP3, BDH2, BDP1, BET1, BICD2, BIRC5, BIVM, BLOC1S5, BLOC1S5-TXNDC5, BMS1, BMS1P1, BMS1P4, BOD1, BOD1L1, BOLA1, BOLA2, BOLA2B, BORCS7, BORCS7-ASMT, BORCS8, BORCS8-MEF2B, BRD3, BRD8,
BRF2, BRME1, BRMS1, BRMS1L, BROX, BTF3L4, BTRC, BUB1B, BUB3, BUD23, BZW2, C11orf58, C12orf43, C16orf86, C17orf75, C18ORF21, C19orf44, C19orf53, C19orf73, C19orf81, C1orf159, C1orf174, C1orf35, C20orf96, C21orf91,
C2CD3, C2orf42, C2orf78, C3orf18, C4orf46, C5orf58, C6orf62, C7orf25, C8orf33, C8orf44, C8orf44-SGK3, C8orf76, C9orf78, CA11, CAB39L, CACTIN, CALCOCO1, CALCOCO2, CALM3, CALR3, CAMKMT, CAMLG, CAND1, CANT1, CAPN10,
CAPN15, CARD8, CARD8-AS1, CARS1, CASTOR2, CASTOR3P, CATSPERD, CATSPERG, CBLL1, CBR4, CBX1, CBX3, CBY1, CC2D1A, CC2D2B, CCAR2, CCDC117, CCDC124, CCDC126, CCDC137, CCDC142, CCDC146, CCDC150, CCDC157, CCDC163,
CCDC174, CCDC18, CCDC191, CCDC22, CCDC25, CCDC28A, CCDC57, CCDC59, CCDC77, CCDC86, CCDC90B, CCNC, CCND3, CCNL2, CCNT1, CCNT2, CCP110, CCPG1, CCT3, CCT5, CCT8, CD164, CD2BP2, CD5, CDC123,
CDC25A, CDC26, CDC34, CDC40, CDC42BPG, CDC45, CDC6, CDCA3, CDCA8, CDIN1, CDIPT, CDK11A, CDK11B, CDK16, CDK19, CDK5, CDK5RAP1, CDK5RAP2, CDK8, CDK9, CDON, CDT1, CENPL, CENPN, CENPP,
CENPT, CEP104, CEP162, CEP170, CEP290, CEP350, CEP57L1, CEP89, CEP97, CERT1, CFAP221, CFAP298, CFAP418, CFAP61, CFAP95, CFDP1, CFL1, CHAC2, CHCHD3, CHCHD4, CHCHD5, CHCHD6, CHEK2, CHEK2P2, CHFR,
CHM, CHMP2A, CHMP4B, CHRAC1, CIAO1, CIAO2A, CIAO3, CIAPIN1, CIDECP1, CIZ1, CKMT1A, CKMT1B, CLCN2, CLDN12, CLDND1, CLEC16A, CLHC1, CLINT1, CLN3, CLP1, CLPB, CLPP, CLPTM1L, CLPX, CMAS,
CMC2, CMPK1, CNIH4, CNOT1, CNOT4, CNOT6, CNPY2, CNPY4, CNTD1, COA3, COG1, COG3, COMMD2, COMMD9, COPE, COPS2, COPS4, COPS5, COPS7B, COQ10A, COQ4, COQ9, COX14, COX16, COX19,
COX7B, COX7C, CPAP, CPEB3, CPEB4, CPOX, CPPED1, CPSF1, CPSF4, CRADD, CRAT, CREB3, CREBL2, CRK, CRNDE, CRSP8P, CRTC2, CRYZL1, CSDE1, CSNK2A1, CSRNP2, CSTF1, CSTF2T, CSTPP1, CT45A2,
CT45A3, CTAGE15, CTAGE4, CTAGE6, CTAGE9, CTDP1, CTF1, CTIF, CTNS, CTSLP2, CTU1, CTU2, CUEDC2, CUL4A, CUTA, CWC22, CWC25, CWC27, CXXC1, CYB561A3, CYB561D2, CYB5D1, CYP39A1, CYP4F11, CYP4F24P,
CYREN, DAAM1, DAGLA, DAP3, DARS2, DAZAP1, DBP, DCAF1, DCAF10, DCAF17, DCAF6, DCAKD, DCP1A, DCTN2, DCTN5, DCUN1D3, DCUN1D4, DDA1, DDX1, DDX11L10, DDX11L2, DDX23, DDX25, DDX28, DDX47,
DDX49, DDX51, DDX55, DEDD, DEF6, DENND1A, DEPTOR, DERL1, DESI2, DFFA, DFFB, DGAT1, DHX30, DHX33, DHX38, DHX8, DIAPH1, DIMT1, DISP3, DLG4, DLST, DMAC1, DMAP1, DMXL1, DNAAF19,
DNAAF3, DNAJA3, DNAJB12, DNAJB13, DNAJB5, DNAJB6, DNAJC11, DNAJC12, DNAJC17, DNAJC18, DNAJC25, DNAJC25-GNG10, DNAJC28, DNAJC30, DNLZ, DNM1, DNM1L, DNM1P41, DNM2, DNMT1, DOCK4, DOHH, DOT1L, DPAGT1, DPF1,
DPH1, DPH2, DPH7, DPM2, DPM3, DPP9, DPY19L4, DPYSL5, DQX1, DR1, DRC7, DRC8, DRG2, DSTYK, DTWD1, DTX2, DUS1L, DUS2, DUS3L, DUSP29, DUT, DUX4, DUX4L2, DUX4L3, DUX4L4,
DUX4L5, DUX4L6, DUX4L7, DUX4L8, DYM, DYNC1H1, DYNC1I2, DYNC2I2, DYNC2LI1, DZANK1, ECD, ECE2, ECH1, ECPAS, EDC4, EDEM2, EDEM3, EED, EEF1D, EFTUD2, EI24, EIF1AD, EIF1B, EIF2A, EIF2B1,
EIF2B4, EIF2B5, EIF2D, EIF2S2, EIF3B, EIF3CL, EIF3F, EIF4E, EIF4G2, EIF5B, ELMOD3, ELOA3BP, ELOA3P, ELOC, ELP6, EMC3, EMC4, EMC7, EME2, EML6, EMSY, ENKD1, ENOX2, ENTPD3-AS1, ENTREP3,
ENY2, EPB41L4A-AS1, ERAL1, ERI3, ERO1B, ERP44, ESCO2, ESPL1, ESS2, ETFDH, ETV2, EWSR1, EXD2, EXD3, EXO1, EXOC2, EXOC4, EXOC6B, EXOSC1, EXOSC2, EXOSC4, FAAP24, FAH, FAM131A, FAM138A,
FAM138B, FAM138C, FAM138D, FAM138E, FAM138F, FAM13A, FAM149B1, FAM168A, FAM182B, FAM185A, FAM193B, FAM222A, FAM225A, FAM225B, FAM227B, FAM234B, FAM27B, FAM27C, FAM32A, FAM53C, FAM66A, FAM66D, FAM66E, FAM78A, FAM86B1,
FAM86B2, FAM86C1P, FAM86C2P, FAM86FP, FAM86HP, FAM89B, FANCD2, FANCG, FARSA, FASTKD1, FASTKD5, FBF1, FBXL15, FBXL16, FBXL18, FBXL19, FBXL19-AS1, FBXL9P, FBXO15, FBXO31, FBXO38, FBXO45, FBXO46, FBXO48, FBXO9,
FBXW11, FBXW2, FBXW9, FCHSD2, FCSK, FDPS, FEM1A, FEN1, FGD6, FGF7P3, FGF7P6, FGFR1, FHIT, FIRRM, FIS1, FIZ1, FKBP1A, FKBP1A-SDCBP2, FKBPL, FLCN, FLJ36000, FMC1, FMNL2, FNTB, FOXA3,
FOXO4, FRAT1, FRG1BP, FSD1, FTL, FTO, FTSJ1, FTSJ3, FUT2BP, FUZ, FYCO1, GAB1, GABPA, GAGE2A, GAGE2B, GAGE2D, GALK2, GALM, GAPVD1, GATB, GATC, GDAP1, GDE1, GDF9, GEMIN6,
GFM2, GFUS, GGH, GGNBP2, GGPS1, GGT3P, GGT5, GGTLC1, GGTLC2, GHITM, GID4, GIN1, GINS3, GIT2, GLG1, GLO1, GMPPA, GMPR2, GNB2, GOLGA3, GOLGA6B, GOLGA6C, GOLGA6D, GOLGA6L1, GOLGA6L10,
GOLGA6L5P, GOLGA6L6, GOLGA6L9, GOLGA8CP, GOLGA8EP, GOLGA8F, GOLGA8G, GON4L, GP1BB, GPBP1L1, GPD1L, GPKOW, GPR108, GPR137, GPR32, GPT2, GRK4, GRK5, GRWD1, GSE1, GSK3A, GSPT1, GSTA4, GSTCD, GSTZ1,
GTF2E1, GTF2H2, GTF2H2B, GTF2H2C, GTF2H2C_2, GTF2H3, GTF2I, GTF2IP1, GTF2IRD2B, GTF3C2, GTF3C3, GTF3C5, GTPBP2, GTSE1, GTSE1-DT, GUSB, GUSBP1, GUSBP11, GUSBP15, GUSBP2, GUSBP3, GUSBP4, GUSBP9, GYPA, GYPB,
GYPE, H2AC12, H2AC15, H2AC18, H2AC19, H2AC20, H2AC21, H2BC10, H2BC12, H2BC15, H2BC18, H2BC20P, H2BC21, H3C13, H3C14, H3C15, H3C8, H4C11, H4C12, H4C14, H4C15, HACD2, HACE1, HAUS1, HAUS6,
HAUS8, HBP1, HCFC1, HCFC1R1, HDAC1, HDAC2, HDAC8, HDHD5-AS1, HDLBP, HELQ, HEMK1, HEXD, HEXIM1, HEXIM2, HIC2, HIGD2A, HIKESHI, HIPK1, HIRA, HIRIP3, HMBOX1, HMG20A, HMGXB3, HNRNPA1L2, HNRNPA2B1,
HOOK2, HSBP1, HSCB, HSD11B1L, HSD17B4, HSP90B1, HSPA13, HSPB6, HSPB9, HSPBP1, HSPH1, HTRA2, HYAL2, ICE1, IER2, IFRD2, IFT20, IFT46, IFT52, IFT56, IFT70A, IFT70B, IFT74, IFTAP, IGHMBP2,
IGSF9, IK, ILF3, IMMT, IMP4, INCENP, ING1, ING3, ING4, INO80B, INO80B-WBP1, INO80E, INPP5B, INSIG2, INTS12, INTS4P1, INTS4P2, INTS5, INTS9, INVS, IPO11, IPO13, IPO4, IPO7, IPO8,
IPPK, IQCC, IQCH, IQGAP3, IRF2BP1, IRF3, IRGQ, IRX5, ISCA1, ISCU, ISG20L2, ISY1, ISY1-RAB43, ITCH, ITPR1, ITSN1, IWS1, IZUMO1, JARID2, JMJD4, JMJD6, JOSD2, JRK, JTB, KAT2A,
KAT7, KATNAL1, KATNB1, KBTBD4, KBTBD6, KBTBD7, KBTBD8, KCNN3, KCTD10, KCTD17, KCTD2, KCTD21, KCTD5, KDM5A, KHDC4, KIAA0319L, KIAA1143, KIAA1191, KIAA1328, KIF11, KIF13B, KIF15, KIF20A, KIF3C, KIF5C,
KLHDC3, KLHL24, KLHL28, KLHL8, KMT2A, KMT2D, KMT2E, KNSTRN, KPNA1, KPNA3, KPTN, KRABD3, KRR1, KYAT1, L3MBTL2, LAMTOR2, LANCL2, LARGE2, LARP4, LARS1, LARS2, LAS1L, LCMT1, LCORL, LEMD2,
LETM1, LHPP, LIG1, LIN37, LIN54, LIN7B, LINC00115, LINC00200, LINC00235, LINC00240, LINC00273, LINC00652, LINC01547, LLGL1, LMAN2, LMAN2L, LMBRD2, LMNB2, LMTK3, LOC100093631, LOC100130987, LOC100131564, LOC100131691, LOC100132062, LOC100132287,
LOC100132352, LOC100132356, LOC100132741, LOC100133091, LOC100133315, LOC100133331, LOC100190986, LOC100240735, LOC100270804, LOC100287944, LOC100288069, LOC100288778, LOC100288842, LOC100288846, LOC100289561, LOC100379224, LOC100505549, LOC100505715, LOC100506469, LOC100506713, LOC100506990, LOC100507250, LOC100507462, LOC100630918, LOC100630923,
LOC143666, LOC148413, LOC151174, LOC220729, LOC285074, LOC439994, LOC554206, LOC606724, LOC613037, LOC642236, LOC642361, LOC643387, LOC644961, LOC645513, LOC648691, LOC652276, LOC728554, LOC728613, LOC728752, LONP1, LPXN, LRGUK, LRPAP1, LRPPRC, LRRC40,
LRRC41, LRRC45, LRRC8A, LRSAM1, LRTOMT, LRWD1, LSG1, LSM10, LSR, LTA4H, LTN1, LUC7L, LUC7L2, LYRM1, LYRM7, LYSMD1, LYSMD2, LZIC, LZTR1, M6PR, MACC1, MACROD1, MAD2L1BP, MADD, MAF1,
MAGEA3, MAGEA6, MAMSTR, MANF, MAP1LC3B, MAP2K1, MAP2K5, MAP2K6, MAP3K10, MAP3K12, MAPKAPK5, MAPKAPK5-AS1, MARCHF5, MARS1, MAT2A, MAU2, MAX, MBD3L2, MBD3L3, MBD3L4, MBD3L5, MBTPS2, MCEE, MCM3, MCM4,
MCMBP, MDH1, MEA1, MED11, MED15, MED18, MED23, MED24, MED25, MED27, MED29, MEN1, MEPCE, METAP1D, METTL15, METTL17, METTL18, METTL23, METTL25, METTL25B, METTL26, METTL2B, METTL3, METTL4, METTL8,
MEX3A, MFN1, MFN2, MFSD11, MGME1, MGRN1, MIA2, MIB2, MICOS10, MICOS10-NBL1, MICOS13, MIGA1, MIMS1, MINDY1, MINDY4, MIR1324, MIR1470, MIR17, MIR17HG, MIR18A, MIR1973, MIR19A, MIR22HG, MIR2861, MIR3124,
MIR3143, MIR3180-1, MIR3180-2, MIR3180-3, MIR3180-4, MIR3180-5, MIR320A, MIR3648-1, MIR3649, MIR3652, MIR3655, MIR3656, MIR3675, MIR3687-1, MIR3917, MIR3960, MIR4426, MIR4461, MIR4485, MIR4516, MIR4651, MIR4727, MIR4738, MIR4754, MIR4779,
MIR4781, MIR611, MIR636, MIR638, MIR663A, MITD1, MITF, MKKS, MKRN2, MKRN3, MMACHC, MNAT1, MOCS1, MON1A, MORF4L1, MORN1, MORN4, MPC2, MPHOSPH10, MPI, MPLKIP, MRPL1, MRPL11, MRPL19, MRPL20,
MRPL21, MRPL24, MRPL3, MRPL30, MRPL32, MRPL33, MRPL34, MRPL36, MRPL39, MRPL4, MRPL40, MRPL42, MRPL44, MRPL47, MRPL50, MRPL54, MRPL55, MRPL58, MRPL9, MRPS15, MRPS17, MRPS18C, MRPS22, MRPS24, MRPS25,
MRPS26, MRPS27, MRPS31, MRPS34, MSL3, MST1, MST1P2, MTERF3, MTERF4, MTFP1, MTFR2, MTG1, MTIF2, MTM1, MTMR14, MTMR8, MTMR9, MTOR, MTR, MTRF1, MTRNR2L1, MTRNR2L10, MTRNR2L2, MTRNR2L3, MTRNR2L6,
MTRNR2L8, MTTP, MUL1, MUTYH, MVB12A, MYBL1, MYL12A, MYL12B, MYL6B, MYLK-AS1, MYO9B, MYORG, MZF1, N4BP2L2, NAA38, NAGPA, NAPB, NAPEPLD, NARS1, NAT10, NBPF10, NBPF11, NBPF15, NBPF22P, NBPF4,
NBPF6, NBPF7P, NBPF9, NCBP2, NCDN, NCLN, NCOA3, NDC1, NDC80, NDRG3, NDST2, NDUFA13, NDUFA2, NDUFA3, NDUFA7, NDUFAF1, NDUFAF8, NDUFB10, NDUFB2, NDUFB5, NDUFS3, NDUFS6, NDUFS7, NDUFV1, NECAP1,
NEDD8, NEDD8-MDP1, NEK10, NEK11, NELFA, NELFB, NFATC2IP, NFATC3, NFKBIB, NFKBIL1, NFXL1, NICN1, NKAPP1, NKIRAS1, NME1, NME1-NME2, NME3, NME4, NMNAT1, NMT1, NOC4L, NOCT, NOL7, NOL8, NOLC1,
NOMO1, NOMO2, NOMO3, NOP14, NOP16, NOP53, NOS3, NOSIP, NOTCH2, NOTCH2NLA, NOXA1, NPIPB3, NPL, NPRL2, NR1D1, NR1H2, NR1H3, NR6A1, NRDE2, NRF1, NSA2, NSD3, NSL1, NSMCE2, NSUN5P1,
NSUN5P2, NT5C3A, NTAN1, NTHL1, NUCB1, NUDCD1, NUDCD3, NUDT13, NUDT3, NUDT5, NUF2, NUMA1, NUP107, NUP153, NUP155, NUP205, NUP214, NUP35, NUP54, NUP88, NUTF2, NXT1, NXT2, OAZ3, ODAD3,
ODR4, OGFOD2, OGFOD3, OPA1, OR2A1, OR2A20P, OR2A42, OR2A9P, OR4F16, OR4F17, OR4F21, OR4F29, OR4F3, OR4F4, OR4F5, ORMDL3, OSBPL11, OSCAR, OTOAP1, OTUD4, OVCA2, OXLD1, OXSR1, P2RX6, PA2G4,
PABPC1, PACC1, PACRG, PAF1, PAFAH1B3, PAFAH2, PAGR1, PAK2, PALB2, PANK3, PANK4, PAPOLA, PARG, PARK7, PASK, PAXIP1, PCBP2, PCED1A, PCGF6, PCID2, PCIF1, PCM1, PDCD10, PDCD2, PDCD6,
PDCL3, PDE6D, PDE7A, PDIA5, PDPR, PDXDC1, PDXDC2P-NPIPB14P, PEAK1, PEF1, PELI1, PEMT, PET100, PEX12, PEX13, PEX14, PEX26, PEX3, PEX7, PFDN4, PFN1P2, PGBD4, PGM2L1, PHACTR4, PHB1, PHF12,
PHF13, PHF23, PHF7, PHF8, PHLPP1, PHRF1, PI4KA, PI4KAP1, PI4KAP2, PIGG, PIGU, PIH1D1, PIK3CA, PIK3R3, PIP4K2B, PKD1, PKD1P1, PKNOX1, PLAA, PLEKHA1, PLEKHB1, PLOD3, PLPBP, PLPP7, PMM2,
PMS2P2, PMS2P3, PMS2P5, PMVK, PNISR, PNKD, PNN, PNPLA6, POC1A, POGLUT1, POGLUT2, POLDIP2, POLDIP3, POLG, POLK, POLR1A, POLR1B, POLR1G, POLR2E, POLR2H, POLR2J, POLR2J2, POLR2J3, POLR2J4, POLR2L,
POLR3D, POLR3F, POLRMT, POM121, POM121C, POM121L10P, POM121L1P, POM121L4P, POM121L8P, POM121L9P, POMGNT2, POMT2, POMZP3, POP1, POR, POTEG, POTEH, POTEM, PPAN, PPAN-P2RY11, PPCDC, PPFIA3, PPIAL4D, PPIAL4E, PPIAL4F,
PPIAL4G, PPIB, PPIL2, PPIL4, PPME1, PPP1R12B, PPP1R12C, PPP1R13L, PPP1R14B, PPP1R7, PPP2R3C, PPP2R5B, PPP4R3B, PPP6C, PPRC1, PPTC7, PQBP1, PRAME, PRAMEF11, PRAMEF15, PRAMEF4, PRAMEF5, PRAMEF6, PRAMEF9, PRCC,
PRDM10, PRDM10-DT, PRDM15, PRDX2, PREPL, PRICKLE3, PRIM1, PRKCI, PRKCSH, PRKDC, PRKN, PRKRIP1, PRMT1, PRMT6, PRORP, PROSER3, PRPF19, PRPF31, PRPF4, PRPF6, PRPSAP1, PRR14, PRR19, PRRG2, PRUNE1,
PSCA, PSD, PSENEN, PSG2, PSG3, PSG4, PSG5, PSIP1, PSMA2, PSMB1, PSMB2, PSMB4, PSMB5, PSMB6, PSMC3, PSMC4, PSMC5, PSMD10, PSMD11, PSMD2, PSMD4, PSMD8, PSME3, PSMG3, PTBP1,
PTCD1, PTCD2, PTCD3, PTDSS1, PTDSS2, PTMA, PTOV1, PTP4A2, PTPA, PTPN23, PTRH1, PURG, PUS10, PUS3, PVRIG, PYGO2, QTRT2, R3HCC1L, R3HDM1, RAB1A, RAB1B, RAB29, RAB30, RAB34, RAB3C,
RAB5C, RAB6A, RAB7A, RAB8B, RABAC1, RABL3, RACGAP1, RACK1, RAD18, RAD23A, RAD51, RAD51B, RALBP1, RALGAPA2, RANBP1, RANBP10, RANBP2, RANGAP1, RAP2B, RASA4, RASA4CP, RAVER1, RBAK, RBAK-RBAKDN, RBBP4,
RBBP5, RBBP9, RBL1, RBL2, RBM28, RBM41, RBM6, RBSN, RC3H2, RCAN1, RCHY1, RCN3, RDH10, RDH11, RDH14, RER1, RETSAT, REXO1L1P, REXO1L2P, REXO2, REXO4, RFC2, RFX1, RFX3, RFXANK,
RGS5, RHBDD3, RIC8B, RIDA, RIF1, RIMBP3, RIMBP3B, RIMBP3C, RLIG1, RMND5A, RMND5B, RNASEH2A, RNASEH2C, RNASEK, RNASEK-C17orf49, RNF10, RNF103-CHMP3, RNF121, RNF123, RNF166, RNMT, RNU11, RNU12, RNU4ATAC, RPA2,
RPAIN, RPGRIP1L, RPIA, RPL12, RPL13A, RPL13AP5, RPL15, RPL18A, RPL22, RPL23A, RPL23AP53, RPL27, RPL29, RPL32, RPL32P3, RPL35, RPL37, RPL41, RPL6, RPL7, RPL8, RPLP2, RPP30, RPP40, RPRD1B,
RPS11, RPS13, RPS17, RPS19, RPS20, RPS21, RPS25, RPS26, RPS27, RPS27A, RPS28, RPS29, RPS3, RPS5, RPS6KA3, RPS6KB1, RPS6KB2, RPS7, RRAS, RRM1, RRN3P3, RRP1, RRP15, RRS1, RSBN1,
RSU1, RTEL1, RTEL1-TNFRSF6B, RTF2, RTTN, RUMY1, RUMY2, RUMY4, RUSC2, S100PBP, S1PR4, SAMD10, SAMD13, SAP130, SAP30, SAR1B, SART3, SASS6, SBDS, SBDSP1, SCAF1, SCAMP3, SCAMP4, SCAND1, SCAND2P,
SCNM1, SCRIB, SCYL3, SDCCAG8, SDF4, SDHAF3, SDHAP1, SDHAP2, SEC11C, SEC13, SEC22B, SEC23IP, SEC61A1, SEL1L, SELENOH, SELENOW, SEPTIN2, SEPTIN7P2, SEPTIN7P9, SEPTIN8, SERBP1, SERP1, SERPINF2, SERPINI1, SERTAD3,
SESN1, SESN2, SETDB2, SETMAR, SF3A1, SF3A3, SF3B2, SF3B5, SF3B6, SFSWAP, SFXN5, SGF29, SH2B1, SH3BGRL2, SH3BP5L, SHARPIN, SHKBP1, SHLD1, SHMT2, SHOC2, SHPK, SIPA1L3, SIRT2, SIRT4, SKIC3,
SKP2, SLC12A6, SLC19A1, SLC25A19, SLC25A27, SLC25A44, SLC25A53, SLC27A4, SLC29A2, SLC31A2, SLC35A1, SLC35A3, SLC35B4, SLC35E1, SLC35E2A, SLC35E2B, SLC35E3, SLC37A3, SLC38A7, SLC38A9, SLC39A13, SLC39A3, SLC44A1, SLC4A2, SLC52A3,
SLC68A1, SLC71A2, SLC71A3P, SLC7A5P2, SLF2, SLIRP-OT1, SLMAP, SLTM, SLX1A, SLX1A-SULT1A3, SLX1B, SLX1B-SULT1A4, SLX4IP, SLX9, SMA4, SMARCAL1, SMCR8, SMG5, SMG7, SMG7-AS1, SMG8, SMIM11, SMIM13, SMIM5, SMN1,
SMN2, SMPD3, SMUG1, SNAP29, SNAP47, SNAPC3, SNAPIN, SNAR-A10, SNAR-A11, SNAR-A14, SNAR-A3, SNAR-A4, SNAR-A5, SNAR-A6, SNAR-A7, SNAR-A8, SNAR-A9, SNAR-B1, SNAR-B2, SNAR-C1, SNAR-C2, SNAR-C3, SNAR-C4, SNAR-C5, SNAR-D,
SNHG12, SNHG29, SNORA13, SNORA16A, SNORA44, SNORA52, SNORA7A, SNORD105, SNORD12B, SNORD12C, SNORD15A, SNORD1C, SNORD35B, SNORD42B, SNORD49A, SNORD49B, SNORD54, SNORD60, SNORD95, SNRNP27, SNRPA, SNRPB2, SNRPF, SNW1, SNX1,
SNX14, SNX16, SNX17, SNX27, SNX3, SNX5, SP4, SPAG8, SPAST, SPATC1L, SPC25, SPCS2, SPDYE2, SPDYE2B, SPDYE5, SPDYE6, SPDYE7P, SPECC1, SPEF1, SPTLC1, SRCAP, SREK1IP1, SRGAP2B, SRP19, SRRM2,
SRSF11, SRSF2, SS18, SSBP1, SSNA1, SSR2, SSR3, SSR4P1, SSU72, ST3GAL2, STAG3L1, STAG3L2, STAG3L3, STAMBP, STARD10, STAU1, STK10, STK25, STK40, STMN1, STOML2, STRA13, STRADB, STRIP1, STRN,
STX10, STX16, STX16-NPEPL1, STX18, STX4, STXBP5, SUCLG1, SUCO, SUFU, SUGCT, SUGP1, SUPT3H, SUPT4H1, SUPT5H, SUPV3L1, SWT1, SYMPK, SYN1, SYNGAP1, SYNGR4, SYT3, SYT5, SYVN1, SZRD1, TAB3,
TACC3, TACO1, TADA3, TAF15, TAF6, TAF8, TANGO6, TARBP2, TARDBP, TATDN3, TBC1D14, TBC1D17, TBC1D19, TBC1D2, TBC1D22B, TBC1D23, TBC1D3, TBC1D31, TBC1D3B, TBC1D3C, TBC1D3F, TBC1D3H, TBC1D3P1-DHX40P1, TBC1D3P2, TBC1D8B,
TBL3, TBP, TBX6, TCEANC2, TCOF1, TCP10L3, TCP11L1, TEFM, TEKT4P2, TEPSIN, TERF2, TFAP4, TFEB, TFPT, THAP1, THAP11, THAP2, THAP4, THAP6, THAP7, THAP7-AS1, THEM4, THOC3, THOC6, THRAP3,
THSD1P1, THYN1, TIAL1, TIGD5, TIGD6, TIMM10B, TIMM13, TIMM17B, TIMM21, TIMM22, TIMM29, TIMMDC1, TLE4, TLN1, TM2D3, TM4SF19, TM4SF19-DYNLT2B, TM9SF1, TM9SF4, TMA16, TMED10, TMED5, TMED9, TMEM101, TMEM102,
TMEM109, TMEM11, TMEM115, TMEM127, TMEM128, TMEM129, TMEM131, TMEM138, TMEM143, TMEM147, TMEM150A, TMEM160, TMEM161A, TMEM164, TMEM167B, TMEM17, TMEM186, TMEM187, TMEM191A, TMEM191B, TMEM191C, TMEM208, TMEM209, TMEM214, TMEM217,
TMEM222, TMEM230, TMEM242, TMEM245, TMEM258, TMEM33, TMEM41A, TMEM43, TMEM59, TMEM69, TMEM79, TMEM91, TMEM94, TMOD2, TMOD3, TMTC3, TMUB1, TNFAIP1, TNPO2, TNPO3, TOB2, TOE1, TOGARAM1, TOMM40L, TOP3A,
TOP3B, TOPORS, TOR1A, TOR1AIP1, TOR1AIP2, TOR1B, TOR2A, TP53, TP53TG3, TP53TG3B, TP53TG3C, TPGS1, TPGS2, TPI1P2, TPR, TPX2, TRABD, TRAF7, TRAK2, TRAPPC13, TRAPPC2B, TRAPPC3, TRAPPC4, TRIAP1, TRIM16,
TRIM23, TRIP4, TRMT10A, TRMT10B, TRMT13, TRMT1L, TRMT2A, TRMT44, TRMT61B, TRPC4AP, TRUB1, TRUB2, TSACC, TSC2, TSC22D2, TSFM, TSLIG1, TSLIG3B, TSN, TSNARE1, TSNAX, TSNAX-DISC1, TSNAXIP1, TSPAN4, TSSC4,
TSSK6, TTBK2, TTC1, TTC13, TTC16, TTC31, TTC33, TTC4, TTC41P, TTI1, TTI2, TTLL11, TTLL4, TTLL7, TUBB8, TUBD1, TUBGCP6, TUFM, TULP2, TUT1, TVP23B, TXLNG, TXNDC12, TXNDC15, TXNDC9,
TXNL4B, TYW1, TYW1B, TYW2, U2AF1L4, U2AF2, UBA1, UBA52, UBAC1, UBALD1, UBAP2, UBE2B, UBE2D1, UBE2G1, UBE2H, UBE2M, UBE2N, UBE2Q1, UBE2Q2P1, UBE2Q2P2, UBE2V1, UBE3B, UBL3, UBL7, UBOX5,
UBQLN4, UBR2, UBR4, UBXN4, UBXN8, UCK1, UCKL1, UFD1, UFSP2, UIMC1, ULK4, UNK, UQCC6, UQCR10, UQCRC2, UQCRH, UQCRQ, UROS, USE1, USF1, USP16, USP20, USP21, USP30, USP31,
USP35, USP42, USP48, USP5, USPL1, UTP11, UTP3, UVRAG, VAPA, VCPIP1, VEZT, VIPAS39, VKORC1, VMA12, VMA22, VPS16, VPS33A, VPS35L, VPS41, VPS45, VPS4B, VPS50, VPS9D1, VRK1, VRK3,
VTI1B, WAPL, WASF1, WASF2, WASH2P, WASH3P, WASH5P, WASH7P, WASHC1, WASHC2A, WASHC2C, WASHC3, WASHC4, WASHC5, WASL, WBP1L, WBP2, WDCP, WDFY2, WDPCP, WDR11, WDR18, WDR24, WDR31, WDR36,
WDR53, WDR59, WDR7, WDR70, WDR74, WDR81, WDR83OS, WDR87, WDR89, WDTC1, WIPF2, WIZ, WNK1, WRAP53, WRAP73, WRN, WRNIP1, WWOX, XAB2, XIST, XPO6, XPO7, XPOT, XRRA1, YARS1,
YDJC, YIPF2, YJU2, YWHAG, YY1AP1, ZBED6, ZBTB11, ZBTB17, ZBTB40, ZBTB45, ZBTB7A, ZC3H10, ZC3H11A, ZC3HC1, ZCCHC7, ZCCHC8, ZCWPW1, ZDHHC14, ZDHHC16, ZDHHC5, ZFAND3, ZFAS1, ZFC3H1, ZFHX2, ZFP1,
ZFP14, ZFP37, ZFP90, ZFP91, ZFP91-CNTF, ZFR, ZFYVE1, ZFYVE19, ZFYVE28, ZGPAT, ZKSCAN5, ZMAT5, ZMIZ1, ZMPSTE24, ZNF10, ZNF112, ZNF133, ZNF134, ZNF140, ZNF146, ZNF155, ZNF165, ZNF169, ZNF17, ZNF174,
ZNF175, ZNF180, ZNF181, ZNF184, ZNF189, ZNF2, ZNF200, ZNF204P, ZNF211, ZNF219, ZNF221, ZNF222, ZNF223, ZNF224, ZNF225, ZNF226, ZNF227, ZNF229, ZNF23, ZNF230, ZNF233, ZNF234, ZNF235, ZNF239, ZNF24,
ZNF25, ZNF26, ZNF260, ZNF263, ZNF268, ZNF274, ZNF276, ZNF277, ZNF283, ZNF284, ZNF285, ZNF286A, ZNF286B, ZNF3, ZNF30, ZNF300, ZNF304, ZNF317, ZNF32, ZNF324, ZNF324B, ZNF331, ZNF335, ZNF337, ZNF33A,
ZNF343, ZNF345, ZNF350, ZNF354A, ZNF354B, ZNF358, ZNF37A, ZNF37BP, ZNF384, ZNF398, ZNF408, ZNF416, ZNF417, ZNF419, ZNF420, ZNF425, ZNF436, ZNF436-AS1, ZNF444, ZNF446, ZNF449, ZNF45, ZNF451, ZNF460, ZNF473,
ZNF484, ZNF485, ZNF500, ZNF513, ZNF524, ZNF527, ZNF530, ZNF546, ZNF547, ZNF548, ZNF549, ZNF551, ZNF552, ZNF554, ZNF565, ZNF566, ZNF567, ZNF569, ZNF570, ZNF571, ZNF573, ZNF576, ZNF581, ZNF582, ZNF583,
ZNF584, ZNF585A, ZNF586, ZNF587, ZNF589, ZNF596, ZNF599, ZNF605, ZNF613, ZNF614, ZNF615, ZNF622, ZNF623, ZNF624, ZNF628, ZNF646, ZNF649, ZNF653, ZNF658, ZNF668, ZNF684, ZNF688, ZNF689, ZNF691, ZNF697,
ZNF717, ZNF721, ZNF74, ZNF747, ZNF749, ZNF768, ZNF770, ZNF772, ZNF774, ZNF776, ZNF782, ZNF785, ZNF79, ZNF790, ZNF8, ZNF805, ZNF814, ZNF815P, ZNF837, ZNF84, ZNF850, ZNF862, ZNF879, ZNF883, ZNF890P,
ZNFX1, ZNG1A, ZNG1B, ZNG1C, ZNG1E, ZNG1F, ZNHIT1, ZNHIT2, ZNRD2, ZRANB3, ZSCAN12, ZSCAN2, ZSCAN20, ZSCAN22, ZSCAN25, ZSCAN32, ZSWIM8, ZUP1, ZW10
